Organism: Homo sapiens
Source: Harmonizome dataset Reactome Pathways 2014
Set type: pathway

Genes (32):
- BAMBI (BMP and activin membrane bound inhibitor)
- CBL (Cbl proto-oncogene)
- FKBP1A (FKBP prolyl isomerase 1A)
- FURIN (furin, paired basic amino acid cleaving enzyme)
- MTMR4 (myotubularin related protein 4)
- NEDD4L (NEDD4 like E3 ubiquitin protein ligase)
- NEDD8 (NEDD8 ubiquitin like modifier)
- PMEPA1 (prostate transmembrane protein, androgen induced 1)
- PPP1CA (protein phosphatase 1 catalytic subunit alpha)
- PPP1CB (protein phosphatase 1 catalytic subunit beta)
- PPP1CC (protein phosphatase 1 catalytic subunit gamma)
- PPP1R15A (protein phosphatase 1 regulatory subunit 15A)
- RPS27A (ribosomal protein S27a)
- SMAD2 (SMAD family member 2)
- SMAD3 (SMAD family member 3)
- SMAD4 (SMAD family member 4)
- SMAD7 (SMAD family member 7)
- SMURF1 (SMAD specific E3 ubiquitin protein ligase 1)
- SMURF2 (SMAD specific E3 ubiquitin protein ligase 2)
- STRAP (serine/threonine kinase receptor associated protein)
- STUB1 (STIP1 homology and U-box containing protein 1)
- TGFB1 (transforming growth factor beta 1)
- TGFBR1 (transforming growth factor beta receptor 1)
- TGFBR2 (transforming growth factor beta receptor 2)
- UBA52 (ubiquitin A-52 residue ribosomal protein fusion product 1)
- UBB (ubiquitin B)
- UBC (ubiquitin C)
- UBE2M (ubiquitin conjugating enzyme E2 M)
- UCHL5 (ubiquitin C-terminal hydrolase L5)
- USP15 (ubiquitin specific peptidase 15)
- XPO1 (exportin 1)
- ZFYVE9 (zinc finger FYVE-type containing 9)

Gene list: TGF-beta receptor signaling activates SMADs
Link: http://www.reactome.org/PathwayBrowser/#/R-HSA-2173789
